Curated Gene Ontology annotations of one organism
Evidence codes: ISS sequence or structural similarity

host cell cytoplasm (cellular component, GO:0030430)
- PA (Protein PA-X): located in, ISS

host cell nucleus (cellular component, GO:0042025)
- PA: located in, ISS

Organism: Influenza A virus (A/duck/Hokkaido/8/1980(H3N8))
